# ZNF774 (zinc finger protein 774)

Organism: Homo sapiens
Source: ChEA3 tissue library, heart
Content: genes co-expressed with the factor in samples of this tissue

Co-expressed genes (300):
SSTR2, RP11-153M7.3, KCNB1, SRGAP3, GOLGA8R, CARINH, KIF6, ZNF208, ZNF546, CAPS2, CHST12, BCLAF3, ALDH8A1, KIAA2012, MTO1, EEF1DP3, SMIM31, RP11-226E21.4, RP11-47I22.4, RP11-252A24.2, NMNAT1, NCMAP, RPSAP36, ZNF674, RP11-568K15.1,
RP11-308D16.2, DNAH3, ZRANB1, KRT18P31, SLC25A16, CATSPERB, MCPH1, AKAP13, DLEU1, FAM221A, OPRD1, GANC, ZBTB20, HYCC2, ZNF283, CA5B, ZNF793, EFCAB3, SLC22A20P, PKD2L2, RRN3P1, RP11-9J18.1, LINC01347, HIVEP2, CECR7,
DFFB, ATOSA, PRKG1, ZNF829, SYNJ2BP, DISC1, SCIMP, INO80D, RAD9B, ARK2N, TANGO6, CD38, SMIM8, MPV17L, NUGGC, SPECC1L-ADORA2A, AC156455.2, POLK, HLA-L, PHB1P12, PPP3CC, NPM1P8, SLC68A1, CCR4, ZNF529,
STARD13, RDH16, PRR4, ZNF442, ZNF549, BMS1P1, ZNF536, ZNF470, SLC19A4P, ADAMTS7P4, UBE2Q2P1, ZNF490, CPT2, RPL23AP32, UBE2Q2P2, GTF2IP7, HSD17B2, HSPE1P10, ESR2, DUOX1, LRRC36, SLC13A4, CATSPER2, FAM178B, SIGLEC8,
KCNN3, CCDC150P1, CSPG4P11, LONP2, RASGRF2, ADRA1A, SHQ1, SMG1P1, CFAP107, TPRG1, ADAM20, TPH2, DET1, FBXO25, CCDC32, USH2A, FOXN3, GUSBP9, ZNF273, PIGB, SDHAP1, CLMN, LRRC8B, POLR1HASP, NCKAP1L,
PFN1P2, USP31, GEMIN6, SUMO2P8, UHRF2P1, ZSCAN5A, BX004987.1, ANKRD20A3P, PCDHGA1, DPY19L2P2, ZNF19, CHST6, ZNF778, ADCY10P1, SMG1P5, SP110, DNAAF1, FANCC, SYNM, HNRNPCP7, PRDM2, STX17, HNRNPA1P76, CH17-472G23.4, FAM227A,
KAT6B, DNM1P46, FAM47E, DMAC2L, GPATCH2L, MX2, ANO5, ALG14, HMGB1P39, ZNF154, FAM153B, SUGT1, IFT38, RP11-18B3.2, RRN3P3, PRR19, AP000347.2, CCDC148, AP000925.2, ZBTB25, KLRK1, CFAP92, CPM, HYDIN, HECW1,
CCDC200, RP11-364B6.2, SLC71A3P, GK, GBP6, SUZ12P1, GBP5, MMAA, CSNK1A1P1, ZNF717, GTF2IP12, KIF27, AC007040.11, ZNF44, RP5-1021I20.4, EYA4, MRLN, HERC1, FHOD3, ANKRD62, BPIFB1, CHL1, RP11-646I6.3, CA5A, CSPG4P10,
DTWD1, KLRD1, ABCB4, SCART1, FBXO27, SVIL2P, RP11-381O7.3, GUSBP2, GPHN, SLC24A4, TMEM212, RORA, CDKL5, SULT1C5P, HMGN2P46, DNAI4, HNRNPCP6, MALL, CALM1, NXPE3, ZFAT, KCNJ13, CREB1, HEATR3, HMCN2,
ZNF710, UBE2L2, STON1-GTF2A1L, HSPA12A, TAOK1, BRI3BP, RP11-507M3.1, NBPF12, LMNTD1, ARL17B, RCL1, AKR1B15, ANKRD20A8P, RP11-58E21.1, AP000769.1, TIMM23B, XKR9, ARIH2, TPTEP1, ABCC6, ZPR1P1, HTRA4, CTD-2026D20.3, CTD-2245F17.3, CD33,
MYCBP2, RP3-449O17.1, ZNF101P2, NFATC3, VSTM4, CTB-167G5.6, ZNF554, SLC47A1, PDPK1, ANKRD20A1, OR7D2, WDR17, FAM186A, CYP4A11, VDAC1P8, IL40, PEX5L, PGCKA1, RP5-867C24.1, LRRC37A7P, CLCN6, TMEM144, CDC14A, PCDHB11, ZNF26,
AC105339.1, NUTM2D, ROCK1, SPDYE6, CR1, NUDT3, CTD-2554C21.2, IFNAR2, PARGP1, FLACC1, UNC13B, ITPRID1, RP3-354N19.3, ZNF321P, CAMK2G, P2RX7, ZNF727, SLC25A51, DIAPH2, FAM153CP, RP11-153I24.5, SLC9A9, CERS6, MUC20, TIRAP
